Gene set: Inferior salivatory nucleus
Species: Mus musculus (genes given as human orthologs)
Database: Harmonizome dataset Allen Brain Atlas Adult Mouse Brain Tissue Gene Expression Profiles
Description: In the brain, the inferior salivatory nucleus is a cluster of neurons controlling the parasympathetic input to the parotid gland. It is one of the components of the glossopharyngeal nerve. [WP,unvetted]. (Uber Anatomy Ontology, UBERON_0002872)
Set type: tissue
Association: gene-tissue associations by differential expression of gene across tissues
Measurement: gene expression by in situ hybridization

High expression (716):
TMEM81, PHF6, GMPR, ACAD11, PRMT1, DIS3, JAKMIP2, QTRT2, SFTPC, PIGO, SPDYA, GPR107, DSC1, TYW2, MAPK8IP1, CHAT, RPAIN, UBR1, CAND1, WDR7, KNOP1, GTPBP3, TMEM87A, NDUFA9, VSX1,
SLC27A2, CEP250, RUVBL2, TMEM86B, PIAS4, TRAPPC12, MTIF3, TTI2, ZGRF1, EPHB2, TMEM14A, P2RY2, ZSCAN22, NSD1, LRRC61, DPCD, RPP30, CMPK2, NAALADL1, TMEM102, FBXO7, ZNF354B, EID3, CYP2U1, CRYGN,
APMAP, TRIM72, ARB2A, FDXR, LSM3, SMAD6, ADAM23, PEDS1, SCAMP1, BBS2, ORC1, GEMIN8, G6PC3, MOGS, ZBTB25, LOC390937, MUC5B, OOEP, SGCA, ARHGAP15, PARP2, CELSR2, MAP3K13, DDX52, FMO3,
SEC14L4, MRPL22, NUDT5, NDUFS6, NIPA1, ERAL1, TREX2, RAD1, BTBD2, VCPIP1, RNF223, FES, MS4A5, KRT13, SEC23IP, SENP5, GLS2, N4BP2, GLIS2, INO80D, RASIP1, VAX2, RNF113A, CENPL, ATP6V1H,
SPATA21, PDRG1, MOB2, UPK3BL1, UBE2M, BATF, VIPR2, TRAF1, ZDHHC1, YTHDF3, ERMP1, SKIC2, HGSNAT, PRIMPOL, RADX, DTWD2, GGA3, ARHGEF18, LYSMD1, MPST, MRPL46, DDX59, DDX51, MPLKIP, UIMC1,
AP1AR, CYB5R2, TRADD, BABAM1, MRGPRF, TMEM126B, CEP290, CCDC87, GEM, PPIG, RABEPK, ATP6V0E2, THRSP, GTF2A1L, ARL14EPL, EPM2A, SLC7A2, SEC31A, TSKS, TNNI1, FBXO5, TIMM9, KCNJ1, SHISAL2B, TM2D1,
UBE2R2, TMEM25, VIRMA, BEND6, WDR81, POLRMT, DIAPH1, SCN4A, PGAP4, SIX6, TATDN1, CDC25C, ARL4C, MMP13, SMIM19, ARHGAP9, ABCA1, MPHOSPH9, RRN3, RPGRIP1L, HTRA4, LENG1, ABCB9, NSD2, TMEM231,
CHPF, RWDD1, NKRF, NEK9, ENAH, TMEM260, TAB3, HIKESHI, COQ10A, SCAPER, ELMOD2, HAT1, PWWP2B, FAM120B, CCDC110, PPL, FAABTP, EXOC3L1, CNNM2, EDEM3, STK31, EVPL, SDHD, HOXC10, CPA2,
MFAP5, MARCHF5, RECQL, NOD1, OR13G1, RAMAC, NXPE3, SS18L2, RUBCN, ANKRD29, TTK, HYCC1, PRR14L, CCDC85B, PHOX2B, KCNRG, GULP1, CREBL2, GPATCH11, MAGEA11, DDX10, SLIRP, ZCRB1, POMT1, YEATS2,
EIF1AX, GORAB, PDCD2L, WDR5B, EHMT2, CCDC68, EIF2AK1, OR4C3, ARL14EP, ZC3HC1, FKBP2, SLC45A4, ZNF449, SURF2, BRI3, MFSD8, ZIK1, SAMM50, NHLRC2, BCHE, TMEM80, BUD23, CA1, C1orf159, SLC2A8,
ATP5F1C, DIPK1B, PRDM2, GLRX, SDF2, LZTS2, CCDC186, TXNDC16, ADAMTS17, NAXE, SLC25A45, CTCF, ITGA9, AGPS, UBL3, FAM228A, ENO3, RPL37, AKTIP, FLNC, KBTBD3, SLC25A25, WDR1, ZNF502, AOC2,
CDX4, LPCAT2, TNK2, SYNCRIP, ABCF2, MUTYH, EPRS1, GZMH, EBAG9, GLRA4, SGCD, INSR, TMPRSS5, DMRT3, PRRG2, TIMM10, EPC2, CEP152, TASL, KLHL6, LRRC26, LRP12, GCDH, KLHL40, NIF3L1,
DDX21, CCDC198, LARS1, POLR1F, PMS2, BDP1, HEXIM2, PREP, CLPB, OSGEPL1, WDFY2, LGI3, SOWAHD, PARD3B, MRPL47, CD109, S100A5, ING3, TAMM41, PLSCR5, DHDDS, MRPL54, ARMC3, CPN2, COL14A1,
URB2, MTM1, ATP23, IZUMO3, HPN, FAT1, SALL4, MRPL21, HTT, KPNA2, DAB2, ALG5, USP33, GMNN, PARVA, TAS1R1, ZDHHC20, AKR1E2, MYPOP, CAT, C5orf15, FCHSD2, ZFP30, TIGD3, NR1H2,
DDRGK1, TEX30, CPT1B, MCM9, PAQR7, FBXO33, ITGA2, TGM1, PRCP, POLG2, TMEM207, ZC3HAV1L, SH3RF2, IRGQ, CDKL1, UFSP2, CHMP3, DCUN1D4, IDUA, CCDC9B, ATP6V1G3, ISG20, CNOT11, ITPRIP, CD151,
MSH2, GLB1L, RGP1, FN3K, PUS7L, GPSM1, LOXL3, RUFY1, CFAP221, BET1L, HPD, ERBB3, AP2M1, BCL2, AARS1, LIPF, CPVL, APLN, ABHD6, SLC38A12, TPRA1, RMC1, LARP7, FERMT3, MEP1B,
S100G, CDK8, SMU1, SCN9A, GPC2, RNF217, MED28, CEACAM19, CLEC4F, HSPB2, PTPRCAP, SIAH3, CDK2AP1, NT5C3B, RHOF, RIOX1, CCDC117, ZCCHC2, YTHDC2, PSTK, LAMTOR2, PGS1, TTC12, KLF8, SRP54,
GDAP2, MOB1B, TTLL11, IL12RB2, P2RX5, OSTF1, TBC1D2B, ORAI1, ZNF48, TSEN54, ADAMTS3, IFFO1, PLBD2, FBLN7, HJURP, ACOX2, GP6, ASAH2, H1-3, FTSJ1, EMP2, SULT2B1, RND1, DHRS13, CASP14,
MICU3, WASHC3, HAGHL, GSTM3, STAM, HAS3, PSMD6, THEM6, C3orf62, PFN3, GPR82, OSBP, PPP1R3A, YWHAQ, PHLDA2, ZDHHC12, IFT20, KRT25, ADAM9, KLK14, MARF1, PIGB, MAPKBP1, PTP4A1, NFATC2,
TMX3, ORC5, MRPL43, EEF2, ACSM5, IMP3, ZNF454, UBLCP1, TMEM184C, EPS8L1, SYT3, SOCS5, MRPS35, GPN1, PEG3, CTSE, LRRC27, SAXO6, PRAF2, RIMKLA, ZMYM1, ANKRD55, LMTK1, YPEL5, COPRS,
DACH2, NCF1, MSANTD1, B3GALT5, RAB8A, IPO8, MIEN1, KIF6, KCNJ11, UBE2L6, ASIC5, NDUFB10, NUP54, REPS1, CCDC38, FGD1, DNAJC15, FLT4, KIAA2013, YPEL3, ALLC, EXOC2, SIGLEC8, CYREN, ZBED3,
FASTKD2, ANKRD9, SURF1, TANGO6, ETFRF1, ZNF519, PABPC5, BCAS1, ZP2, EPS15, ATP5MJ, IMPA1, DNPEP, RBAK, GUCY2D, ZNF367, CHD6, NPAS3, ZNF780A, PPP1R3G, COX5A, MVB12A, SPAG9, NPB, DEXI,
CDCA7, POM121L2, RPA2, RMP64, EDA2R, RASSF4, SP7, NAP1L4, HOXC11, SIMC1, DCAF15, SMIM20, LDAH, SLC7A6, NBAS, FDXACB1, NOP9, ADAMTSL3, UBE3D, GRAP, TAPT1, FYB2, PAPPA, CCT3, HDX,
RHBDD1, REL, NUFIP2, DNAJC25, AMER1, CD300C, SGCB, ALG2, PHYKPL, MLXIP, NFS1, IL1A, LRBA, TRMT44, ARMCX1, LOC728637, PCYOX1L, VGLL4, RBM12, ZNF146, FBXW2, ABHD12, MRPS10, MAK16, BCL2L13,
PAIP2B, WTAP, SMAP2, IL7, CHST6, CEP295, PCSK7, MTAP, ALKBH6, VEGFB, GPR18, KPNA4, SUFU, BABAM2, SPATA31F1, MRPL3, ZNF444, NDUFB2, DAZAP2, RFK, BLVRA, ZNF704, GLRB, ANKRD16, TRPV6,
PARD6A, FARSA, P2RX6, PAX8, IL40, DCUN1D5, SCRN2, PER3, TMEM43, POR, EP400, CYP27B1, KDM6B, ANGEL1, TDP2, TRARG1, MAP2K4, ITPR2, MRE11, ALKBH4, PPP2R2A, BORA, PLCD4, DLGAP5, VAMP3,
CLUH, GUCD1, CKAP5, CUL4A, TTLL1, TBC1D2, SIN3B, C5orf47, IL13RA2, G0S2, NIPBL, NTRK3, S1PR2, SMIM1, LYPLA2, SERPINE1, TYW1, THBS1, MPI, SCN1A, NRF1, KCNQ4, LPIN3, AP3B2, VTA1,
PALS1, SAP30L, DMP1, RPF1, MRS2, ZNF8, OR5AR1, PNKD, GPR183, VPS41, MRPL12, THNSL1, PEX6, ATP8A2, SNAP47, NFKBID, IL5RA, SCAMP3, SLBP, PHYHIPL, ERCC5, SLC29A2, GADD45GIP1, E2F6, LGALS3,
ME1, APLP1, C5orf63, TPD52L3, LIG3, CGNL1, WARS1, PRPF18, USP48, GMPPA, BLZF1, RNF8, PPA1, PFDN2, PROSER1, COX6B1

Low expression (547):
CD300E, FXYD1, KDM6A, C3orf52, CUL4B, OTUD6A, RGMA, UHRF1, TMEM119, MYOM3, GASK1B, ACKR2, LCN10, FCER1G, FOXF2, COMMD3-BMI1, RASSF1, SMTN, STARD7, SPNS3, STON1, IL16, GOLGA2, HOXB1, HMGCR,
FOS, EXOC6, TRAT1, PROX1, EPOR, UNC5D, TOM1, TTLL6, BTNL2, C9orf43, CD19, CCR8, ASPN, SUCLG2, NFKBIL1, CCN1, TBC1D21, OSBPL3, FANCB, CLDN4, CDC6, AMACR, NPFF, GLCE, OSR1,
GPR142, RBFOX2, HOOK1, FSD2, COL8A2, FOXD1, SMTNL2, FJX1, UBE2Z, ARL4A, TRIB3, FRMPD2, GPR161, TMEM237, GPR26, GARIN1B, MLIP, TAF6, TCP11L2, PNLIPRP2, CD79A, LURAP1, LRRK2, NSMCE4A, SHOC1,
PLAC1, SLC39A1, NECAP2, MYO1E, ANO2, ID3, TMEM95, SYT1, C1QC, CBX7, SEC63, KIF24, RGS8, AEBP1, MAOB, GCAT, MTPN, IYD, SLC12A7, TOM1L1, SUMO2, ZNF354A, RNF212, SEMA3G, POU5F1,
NCOR1, AQP7, HK3, PRR14, RASD2, OSGEP, SNRNP40, CNTNAP3, RBM4B, SSR3, RTCB, SLC25A18, CCNB2, KL, OR52I2, PIM1, TIAM2, FGD6, TMEM164, CRISP2, OR51D1, PLTP, KLF4, PCDHGA6, CPNE2,
PIRT, RAB21, PTCRA, OR11L1, RIPOR2, KRCC1, CRIP1, MAP3K19, ALDH1A1, TRPC7, GPC6, F3, MICOS10, ACTL7B, PCDHGC3, UNK, FBXW4, HNRNPF, ZDHHC23, COL8A1, GFPT2, LYSET, VSTM4, DXO, RBBP8,
HOXA9, GTF3C4, PSMG3, FSHR, HSD17B12, OR4K2, PGM2, EFS, LHX9, RGL3, MCOLN2, COL9A2, PLA1A, CSHL1, SEL1L3, NDST1, RHOBTB2, ARSB, FER1L5, AGAP2, RPP25, OXCT1, OPN3, GPR146, SOX4,
LRRIQ4, CCDC134, ZC3H12B, ADARB2, OR5J2, C10orf71, OTUB2, AP3B1, ZFP3, OR10C1, CASP7, ACTL9, CIMIP6, FBXL16, SNX33, DNTTIP1, ICAM2, ADAMTSL1, DTX3, BPIFB2, NOS3, TRPV4, LAX1, CAV1, SLCO2A1,
SH3YL1, CCAR1, MARVELD1, TSNAX, C16orf96, IFI44L, SLC15A3, ATG9B, OLFML1, MARCKSL1, FAM181B, ISX, ARHGAP42, MLF1, ARGLU1, IGFBP4, SLC1A3, SLC37A1, TXN2, AHNAK, BSPRY, PNOC, SLC26A2, ZC3H6, PPP1R16A,
C3AR1, CASZ1, TSSC4, ARMC12, LINGO2, LOC100129924, VCAM1, STUM, SAR1A, SPINK8, FAM219B, NT5DC3, EMCN, SEPTIN5, PNRC2, ASTN1, TMEM89, DLG3, DNAH2, CLCN1, SLC25A35, DAPK2, ALDH6A1, BNIP2, VWA3A,
ZMYM3, ZIC2, DUSP2, SSBP4, KANK3, FANCC, C4orf36, SPATA4, NELFE, CNOT6L, NUMBL, KLF6, RIN1, PCCA, AMBN, PNISR, PLIN2, IQGAP2, SH3RF3, PCOLCE, KRT15, SSH2, SMAD2, TOP2A, MYOD1,
IL1R1, RAMP2, GATA2, CD28, STON2, RETN, SLC35F4, ITGA1, CCL2, LYG1, UGGT2, FAM167A, TSPAN10, PDE6A, MYO9B, DAPL1, SMIM14, MPZL3, NEMP2, PBXIP1, TFAP2D, DAO, CRYZL1, GPR15, SMAGP,
SDC3, OR1L6, ARHGAP32, ZNF346, FAM110D, HSD3B1, NPY, GNB2, TMEM53, COA8, PPIC, LPAR5, PAX6, EPHA2, VPS13B, HUS1, NUPR1, FCSK, NPAS2, LCN6, TDP1, DCAF12L2, PCGF1, TCFL5, SURF6,
LAMA4, CCN5, XRRA1, CDC42EP4, PARP12, CCDC71L, TULP3, SH2D7, MYD88, IVNS1ABP, PLK2, MCMDC2, TMEM38A, AGL, TAP2, B3GALT1, SUSD6, EMC2, FKRP, IFNE, SLC44A5, PPP6R2, ZBTB2, ACVR2A, ZPLD1,
CDK5RAP3, CBY1, RBPMS, ZEB2, HSF2, BHLHE40, INHBA, BPIFA3, CCNG1, DDX18, CFAP44, SYCP2, BCL2A1, KDM2A, TOR3A, FBLIM1, BEX4, SERGEF, PCDHGA12, BMF, SYT9, TXNDC11, DNAJB5, DCAF7, TET2,
SELENOS, STMN1, ADAM29, LHFPL2, CYYR1, WDR86, GPR162, LRRC40, MRGPRX4, PIGC, DIDO1, NCF2, MYL1, TXNIP, TXNDC2, ACSL4, TRPC5, TOP2B, GRINA, NOX4, MARCHF4, PRKAA2, IL10RB, FAM217A, CEBPD,
LLGL2, CALML4, NRXN1, PDX1, LIMS2, HPCAL4, FRAS1, SLC6A1, RAG1, SERPINA7, KCNG3, CFAP95, NT5C, LIF, DMBT1, DNMT3L, NEUROD6, CCL20, GSX1, CEMIP, CTDSPL, FBXL6, PCDHGA7, VRTN, ZNF275,
PCK2, CGREF1, HSPA12B, CCSAP, ALDH2, TTC14, LINGO1, AP5B1, RALGAPB, RBP4, TRAF4, ZFP41, SERPINA10, RASSF7, GBP5, ATF5, TBC1D1, NRROS, RIPK3, SLC6A20, SEMA3B, NEURL2, IRX1, MAST3, DNMBP,
FAM107A, SLC6A7, SLC4A11, KMO, TMEM179B, SLTM, SOX2, OR13D1, HM13, RLBP1, UCP1, DHX33, ZPR1, PLCXD3, FZD5, KANSL1L, NEK8, CDH2, LGSN, NAGA, NR3C1, NKAIN2, THEMIS, RAD51D, DENND10,
SYT13, SNX15, RTL6, GEMIN4, CACFD1, HIPK2, UBTF, SLC2A13, RTP2, ANAPC13, PREX2, POU5F2, KCNF1, ABLIM1, CCBE1, PCDHGA10, GABRG3, LAG3, CCL25, HAO2, TRPC3, NLRP6, TBCE, TWSG1, CYP1A1,
IGFBP5, LAMP3, ZNF641, KLF5, DLGAP1, CPNE5, C7orf25, DAPP1, USP2, TRMT9B, MCM3, EYA2, ALG9, SVBP, CATSPERG, PKNOX2, TREM1, TMEM168, LHX2, CDC42SE2, OTOA, SAFB, UQCRQ, PDZD11, MDM4,
FAM227A, TENT2, CRY2, PALM3, SCN3B, FOSB, KIT, C12orf57, FEM1B, INTS14, LY6G6C, TMEM144, ID2, BDH2, CDH11, SNCA, FERRY3, PM20D1, PTH1R, PHYH, WIPF1, XYLT2
